Organism: Mus musculus
Source: Mouse Genome Informatics, Mammalian Phenotype annotations of single-gene genotypes

Genes whose perturbation gives this phenotype (22):
- Chuk (conserved helix-loop-helix ubiquitous kinase): Chuk<tm2Mka>/Chuk<tm2Mka> PMID:11747812
- Mirc19: Mirc19<tm1.1Kcho>/Mirc19<tm1.1Kcho> PMID:21057503
- Gja1 (gap junction protein, alpha 1): Gja1<tm2(Gjb1)Kwi>/Gja1<+> PMID:10996788
- Pgr (progesterone receptor): Pgr<tm2Omc>/Pgr<tm2Omc> PMID:12897242; Pgr<tm1Bwo>/Pgr<tm1Bwo> PMID:12897242
- Ptprf (protein tyrosine phosphatase receptor type F): Ptprf<tm1Wjh>/Ptprf<tm1Wjh> PMID:9245518
- Agap2 (ArfGAP with GTPase domain, ankyrin repeat and PH domain 2): Agap2<tm1.1Kye>/Agap2<tm1.1Kye> PMID:20075866
- Bhlha15 (basic helix-loop-helix family, member a15): Bhlha15<tm1Skz>/Bhlha15<tm1Skz> PMID:16645041
- Cuzd1 (CUB and zona pellucida-like domains 1): Cuzd1<tm1Bag>/Cuzd1<tm1Bag> PMID:28278176
- Erbb3 (erb-b2 receptor tyrosine kinase 3): Erbb3<tm1.1(ERBB3)Mul>/Erbb3<tm1.1(ERBB3)Mul> PMID:22665265
- Mrtfa (myocardin related transcription factor A): Mrtfa<tm1Swm>/Mrtfa<tm1Swm> PMID:16847333
- Mir31 (microRNA 31): Mir31<em1Nju>/Mir31<em1Nju> PMID:29051494
- Gpat4 (glycerol-3-phosphate acyltransferase 4): Gpat4<Gt(DTM030)Byg>/Gpat4<Gt(DTM030)Byg> PMID:16449762
- Oas2 (2'-5' oligoadenylate synthetase 2): Oas2<M1Apb>/Oas2<M1Apb> PMID:29117179
- Igfbp7 (insulin-like growth factor binding protein 7): Igfbp7<tm1.1Dds>/Igfbp7<tm1.1Dds> PMID:24505323
- Lbh (limb-bud and heart): Lbh<tm1.2Kbri>/Lbh<tm1.2Kbri> PMID:23495064
- Skil (SKI-like proto-oncogene): Skil<tm2Spw>/Skil<tm2Spw> PMID:22833129
- Foxb1 (forkhead box B1): Foxb1<tm1Lby>/Foxb1<tm1Lby> PMID:11170346
- Lif (leukemia inhibitory factor): Lif<tm1Stw>/Lif<tm1Stw> PMID:12810593
- Dgat1 (diacylglycerol O-acyltransferase 1): Dgat1<tm1Far>/Dgat1<tm1Far> PMID:15163627
- Neat1 (nuclear paraspeckle assembly transcript 1 (non-protein coding)): Neat1<tm1.1Shna>/Neat1<tm1.1Shna> PMID:25316907
- Afap1 (actin filament associated protein 1): Afap1<tm1.2Ycho>/Afap1<tm1.2Ycho> PMID:25043309
- Csf1 (colony stimulating factor 1 (macrophage)): Csf1<op>/Csf1<op> PMID:7937762

Further genes annotated to more specific terms (4):
Akt1, Cdh3, Esr2, Zfp157

Phenotype: abnormal mammary gland alveolus morphology
any structural anomaly of the sac-like structure of the mammary gland that secretes milk after pregnancy
Identifier: MP:0009506
Synonyms: abnormal mammary gland alveolar morphology; abnormal mammary gland alveoli
Parent terms: is a abnormal mammary gland lobule morphology
Child terms with annotated genes: mammary gland alveolar hyperplasia (4)
